Organism: Arabidopsis thaliana
Source: Gene Ontology annotations
Aspect: molecular function
Evidence codes: IBA biological aspect of ancestor; IDA direct assay

Genes annotated directly (5):
- UPS5 (ureide permease 5): enables, IDA PMID:16738859
- NAT12 (nucleobase-ascorbate transporter 12): enables, IDA PMID:25135661; IBA
- UPS1 (ureide permease 1): enables, IDA PMID:15308648
- PDE135 (Xanthine/uracil permease family protein): enables, IDA PMID:25135661
- UPS2 (ureide permease 2): enables, IDA PMID:15308648

GO term: uracil transmembrane transporter activity
Enables the transfer of uracil, 2,4-dioxopyrimidine, from one side of a membrane to the other.
Identifier: GO:0015210
Parent terms: is a pyrimidine nucleobase transmembrane transporter activity
